Disease: partial corpus callosum agenesis-cerebellar vermis hypoplasia with posterior fossa cysts syndrome
Species: Homo sapiens
Database: GenCC gene-disease validity submissions
Identifier: MONDO:0018430

Genes (1):
- KPNA7 (karyopherin subunit alpha 7): supportive (autosomal recessive, Orphanet) PMID:24045845
